PMC9719134-12864 2022 8988 MOESM2 ESM.xlsx-The Potential Binding sites-Table S2 The Potential Binding Sites Of Transcriptional Factors ESR1 In MS-ERE Sequence ESR1
Homo sapiens, Enrichr library Rummagene transcription factors

Study: PMC9719134
Set type: gene sets mined from supplementary tables of open-access papers
Resource: https://rummagene.com/

Genes (278):
AR, ARID2, ASCL1, ASCL2, ATF2, ATF5, BACH2, BCL6, BCOR, BHLHE40, BMI1, BRCA1, BRD4, BRD7, BTAF1, CAMTA2, CBFB, CBX3, CBX4, CDK8, CDK9, CEBPA, CEBPB, CHD1, COMMD3-BMI1,
CREB1, CREBBP, CTBP2, DMRT1, E2F1, E2F3, E2F4, E2F5, E2F6, E2F7, E2F8, EGR1, EGR4, EHF, ELK1, ELK3, EOMES, EP300, EPAS1, EPOP, ERG, ERMAP, ESR1, ESR2, ESRRA,
ESRRB, ESRRG, ETS1, ETS2, EWSR1, EZH2, FLI1, FOSB, FOSL1, FOXA1, FOXA2, FOXG1, FOXK1, FOXM1, FOXP1, FOXP3, GATA1, GATA2, GATA3, GATA4, GLI1, GLYR1, GRHL2, GTF2B, GTF2I,
GTF3C2, HAND1, HAND2, HCFC1, HDAC2, HDAC6, HES1, HES2, HIC1, HIF1A, HIRA, HMGA1, HNF4A, HOXC13, HSF1, HSF2, IKZF1, INSM1, IRF1, IRF2, IRF3, IRF4, IRF5, IRF8, IRF9,
ISL2, JUND, KDM1A, KDM5B, KLF15, KLF4, KLF5, KMT2A, LEF1, LMO2, MAFF, MAFK, MAX, MAZ, MECP2, MED1, MED12, MEF2A, MEF2C, MGA, MITF, MTA3, MXI1, MYB, MYRF,
MZF1, NANOG, NANOGP1, NANOGP8, NCOR2, NF1, NFATC1, NFATC2, NFATC3, NFATC4, NFE2, NFIA, NFIB, NFIC, NFIX, NFYB, NKX3-2, NOTCH1, NR0B1, NR2C2, NR2E3, NR2F1, NR2F2, NR3C1, NR4A1,
NR4A2, NR4A3, NR5A1, NR5A2, NR6A1, NRF1, NRIP1, OTX2, PALB2, PAX5, PAX6, PCGF2, PLAG1, PML, POLR2A, POU2AF1, POU2F1, POU2F3, POU3F3, POU3F4, POU5F1, POU5F1B, POU6F1, PPARA, PPARG,
PPARGC1A, PRDM1, PRDM14, PURA, RAC3, RARA, RARB, RARG, RB1, RBL2, RBPJ, RCOR1, RELA, REST, RFX1, RFX2, RFX3, RFX5, RFX7, RNF2, RUNX1, RUNX1T1, RUNX3, RXRA, RXRG,
SALL4, SETDB1, SF1, SIN3A, SMAD1, SMAD3, SMARCA4, SMARCC1, SOX14, SOX17, SOX2, SP1, SP2, SP3, SP4, SP7, SPI1, SPIB, SREBF1, SRF, STAT1, STAT2, STAT3, STAT4, STAT5A,
SUMO2, SUZ12, TAF1, TAF1L, TAF3, TAL1, TBL1XR1, TBP, TBR1, TBX15, TBX22, TBX3, TBX5, TCF12, TCF21, TCF7L2, TEAD4, TEF, TFAP2A, TFDP1, TFDP2, TFDP3, TOP1, TP53, TRIM24,
TRIM28, TRIM63, UBTF, USF1, USF2, VDR, VEZF1, WT1, YY1, ZBTB10, ZBTB17, ZBTB3, ZBTB33, ZBTB6, ZBTB7B, ZC3H8, ZIC2, ZKSCAN1, ZNF143, ZNF148, ZNF217, ZNF263, ZNF274, ZNF280D, ZNF281,
ZNF282, ZNF384, ZNF691
